UIP3
Saccharomyces cerevisiae, YeastEnrichr library PPI Hubs BioGRID 2018

Set type: interaction partners of the named gene

Genes (66):
- ALG9 (dolichyl-P-Man:Man(6)GlcNAc(2)-PP-dolichol alpha-1,2-mannosyltransferase)
- ANT1 (Ant1p)
- ATP11 (Atp11p)
- ATR2 (Atr2p)
- BET1 (Bet1p)
- BFR1 (Bfr1p)
- CAN1 (arginine permease CAN1)
- CCR4 (CCR4-NOT core exoribonuclease subunit CCR4)
- COX5B (cytochrome c oxidase subunit Vb)
- CST26 (putative acyltransferase)
- CUE1 (Cue1p)
- DFM1 (Dfm1p)
- ERG25 (methylsterol monooxygenase)
- ERV29 (protein ERV29)
- ESBP6 (Esbp6p)
- FRE1 (ferric/cupric-chelate reductase)
- GAS5 (1,3-beta-glucanosyltransferase)
- GDA1 (guanosine diphosphatase)
- GEF1 (Gef1p)
- GEX1 (glutathione exchanger)
- GGC1 (Ggc1p)
- GPI14 (glycosylphosphatidylinositol-alpha 1,4 mannosyltransferase I)
- HXT11 (hexose transporter HXT11)
- IFA38 (ketoreductase)
- KTD1 (DUP240 family protein)
- MGA2 (Mga2p)
- MSB2 (Msb2p)
- NAB2 (mRNA-binding protein NAB2)
- ORM2 (sphingolipid homeostasis protein ORM2)
- OST1 (dolichyl-diphosphooligosaccharide--protein glycotransferase subunit OST1)
- PDR15 (ATP-binding cassette multidrug transporter PDR15)
- PHO86 (Pho86p)
- PHS1 (enoyl-CoA hydratase PHS1)
- PIS1 (CDP-diacylglycerol--inositol 3-phosphatidyltransferase)
- PMT2 (dolichyl-phosphate-mannose-protein mannosyltransferase PMT2)
- POM34 (Pom34p)
- PUF2 (Puf2p)
- RSM23 (mitochondrial 37S ribosomal protein mS29 RSM23)
- SBH1 (Arf family guanine nucleotide exchange factor SBH1)
- SEC62 (Sec63 complex subunit SEC62)
- SLF1 (Slf1p)
- SND3 (Snd3p)
- SNL1 (Snl1p)
- SPC2 (signal peptidase complex subunit SPC2)
- SRO9 (Sro9p)
- SSA1 (Hsp70 family ATPase SSA1)
- SWP1 (dolichyl-diphosphooligosaccharide-protein glycotransferase)
- TMEM79
- TOK1 (Tok1p)
- TPO4 (Tpo4p)
- TVP15 (Tvp15p)
- TVP18 (Tvp18p)
- UIP3 (DUP240 family protein UIP3)
- ULP1 (SUMO protease ULP1)
- VBA5 (basic amino acid transporter)
- VPS55 (Vps55p)
- VPS68 (Vps68p)
- VPS73 (putative sugar transporter)
- VRG4 (GDP-mannose transporter)
- VRL1 (Vrl1p)
- YEF1 (NADH/NAD(+) kinase)
- YHK8 (Yhk8p)
- YIF1 (protein transporter YIF1)
- YKT6 (palmitoyltransferase YKT6)
- YMD8 (Ymd8p)
- YPR159C-A (uncharacterized protein)
